Organism: Homo sapiens
Source: ChEA3 tissue library, adipose
Content: genes co-expressed with the factor in samples of this tissue

Co-expressed genes (300):
AKAP11, ZNF621, PARVA, SETD7, NR2C2, SH3D19, NSD3, DDR2, XRN1, ESYT2, CILK1, ARHGAP29, DPP8, ARHGAP21, MED13L, ZNF507, SCAF11, WWC2, TTC3, BICRAL, MON2, AHCTF1, PIKFYVE, STAG1, SLK,
GOLGA4, MAML2, ATG2B, ZKSCAN8, LRP6, CEP162, SENP6, BMPR2, ICE1, ELK4, MKLN1, SYNJ1, LATS1, MINDY2, BRAF, ZNF354C, KRIT1, MARCHF6, SMC5, BLTP1, SMAD4, CCDC186, TASOR, TACC1, STRN,
SAMD8, ZNF292, SPAG9, SEC24B, RALGAPB, ZBTB44, FNDC3B, ZFC3H1, PJA2, KIDINS220, ZDHHC21, SLC30A4, ZC3H11A, MYSM1, FHIP2A, APBB2, ZNF441, SMARCA2, TNRC6A, CEP290, ZBTB34, CRIM1, BRWD3, ATF7IP, ANKIB1,
ANGEL2, CTD-2245F17.3, CEP126, BCLAF1, TRMT10B, BBX, BTBD8, XIAP, SASH1, RABGAP1, MAP3K2, DZIP3, AC013461.1, PBRM1, EEA1, EXOC6B, KANSL1L, CRYBG3, TRDMT1, RELCH, PARD3B, DOCK1, GOLGB1, ELF2, UBR5,
FOXJ3, ZNF326, PKN2, PTPN11, OTUD4, CH17-472G23.4, FIGN, TRAF6, CDC42BPA, ZNF736, PALS1, PHLDB2, TMEM106B, KDM7A, PREX2, PIAS1, CTD-2010I16.1, QSER1, RIF1, ZNF704, RB1CC1, PLEKHM3, ASXL2, WNK1, TPR,
CLASP2, ZNF587, VPS13A, PIK3C2A, PCM1, GXYLT1, GCC2, PDS5A, RAB3GAP2, ZNF655, KLF3, SP1, DENND11, SNTB2, DICER1, PAK2, PEAK1, KLHL24, NBPF19, NF1, EGFR, NEK1, SESTD1, VIRMA, DHX36,
WDFY2, RP13-210D15.8, FAM120B, APPL1, DIAPH2, CDK19, USP13, PLCL1, EPB41L2, RNF180, GAB1, STAM2, ZNF532, SOX5, AFF1, CAPS2, MYO6, ZNF33A, KDM3B, ARID4A, DDX6, ITSN2, PROX2, TANC1, NCOA7,
CD2AP, SMAD5, CAMSAP2, SOCS4, MPDZ, PPM1A, DLG1, DGKH, MIS18BP1, PHC3, OGA, COL25A1, ITGA1, TUT4, EOGT, PFN1P2, RSF1, ZNF41, FRYL, RBMS3, CEP135, MAP4K3, ARPP19, N4BP2L2, CHD9,
COBLL1, TAB2, LYST, ZNF107, FGD4, SLC26A2, NIPBL, DDI2, AFF4, UTP14C, DMD, ABCA5, GIT2, RP11-454L9.2, RMND5A, TOGARAM1, TTC3P1, MED14, PHF3, SIN3A, YPEL2, ATXN1L, DDX17, OSTCP1, RCOR3,
CREBRF, CEP120, BCL2, THUMPD1, HCFC2, KIF16B, USP34, PIK3CB, MAN1A2, UACA, USP9X, SMC3, RNF217, PTPN21, PDE4DIP, ALG10B, TBC1D12, MBTD1, SERINC3, TGOLN2, MARF1, DNAJB14, USF3, KIF13A, ASH1L,
PAFAH1B1, PCGF5, ATXN1, ITCH, BTBD7, ALPK1, SETX, GPATCH8, OGT, LRCH1, G2E3, TFDP2, NR3C1, CYBRD1, JMY, YTHDC2, BRWD1, B4GALNT2, ZNF84, FAM20B, BDP1, KTN1, PLEKHA5, NBPF10, NPAT,
TMTC1, ARHGEF12, ZDBF2, RBBP6, TCF4, CDC73, MBNL1, RNF38, TRIP12, ZBTB41, KLHL28, VPS13C, KDM3A, TOPBP1, FMO5, EXOG, AL354822.1, JAK2, ZNF623, TSSK4, NCOA3, HIPK3, KDM4C, TCEANC2, CLOCK

Transcription factor: TEAD1 (TEA domain transcription factor 1)
